Organism: Rattus norvegicus
Source: Rat Genome Database disease ontology annotations
Evidence codes: ISO sequence orthology

Genes annotated directly (1):
- Ecel1 (endothelin converting enzyme-like 1): ISO from OMIM; ISO from ClinVar PMID:18414213

Disease: distal arthrogryposis type 5D
A distal arthrogryposis characterized by severe camptodactyly of the hands, mild camptodactyly of the toes, extension contractures of the knee, and distinctive facial features that has material basis in homozygous or compound heterozygous mutation in the ECEL1 gene on chromosome 2q37.1.
Identifier: DOID:0111594
Synonyms: DA5D; distal arthrogryposis type 5 without ophthalmoparesis; distal arthrogryposis type 5 without ophthalmoplegia; ECEL1-related condition
Parent terms: is a distal arthrogryposis; is a autosomal recessive disease
